GO term: NEDD8 conjugating enzyme activity
Species: Dictyostelium discoideum
Database: Gene Ontology annotations
Description: Isoenergetic transfer of NEDD8 from one protein to another via the reaction X-NEDD8 + Y = Y-NEDD8 + X, where both the X-NEDD8 and Y-NEDD8 linkages are thioester bonds between the C-terminal amino acid of NEDD8 and a sulfhydryl side group of a cysteine residue.
Identifier: GO:0061654
Parent terms: is a NEDD8 transferase activity; is a ubiquitin-like protein conjugating enzyme activity
Aspect: molecular function
Evidence codes: IEA electronic annotation

Genes annotated directly (1):
- ube2m (NEDD8-conjugating enzyme): enables, IEA
